# Gamma-crystallin-related

Organism: Homo sapiens
Source: Harmonizome dataset InterPro Predicted Protein Domain Annotations
Set type: protein domain
Association: protein-protein domain associations by sequence similarity to domain signatures
Measurement: association by computational motif search

Genes (15):
CRYBA2, CRYBG2, CRYBA4, CRYBA1, CRYBB2, CRYGB, CRYGD, CRYBB3, CRYGC, CRYBG3, CRYBB1, CRYBG1, CRYGN, CRYGS, CRYGA

Link: https://www.ebi.ac.uk/interpro/entry/IPR011024
